negative regulation of TRAIL-activated apoptotic signaling pathway
Homo sapiens, Gene Ontology annotations

Any process that stops, prevents or reduces the frequency, rate or extent of TRAIL-activated apoptotic signaling pathway.

Identifier: GO:1903122
Synonyms: down regulation of TRAIL-activated apoptotic signaling pathway; down regulation of TRAIL-activated extrinsic apoptotic signaling pathway; down regulation of TRAIL-induced apoptotic signaling pathway; down regulation of tumor necrosis factor-related apoptosis-inducing ligand apoptotic signaling pathway; down-regulation of TRAIL-activated apoptotic signaling pathway; down-regulation of TRAIL-activated extrinsic apoptotic signaling pathway
Parent terms: is a negative regulation of extrinsic apoptotic signaling pathway via death domain receptors; is a regulation of TRAIL-activated apoptotic signaling pathway
Regulates: negatively regulates TRAIL-activated apoptotic signaling pathway
Aspect: biological process
Evidence codes: IMP mutant phenotype

Genes annotated directly (3):
- MIR221 (microRNA 221): involved in, IMP PMID:18246122
- MIR222 (microRNA 222): involved in, IMP PMID:18246122
- PARK7 (Parkinsonism associated deglycase): involved in, IMP PMID:21785459
